GO term: pseudouridine synthesis
Species: Xenopus tropicalis
Database: Gene Ontology annotations
Description: The intramolecular conversion of uridine to pseudouridine within an RNA molecule.
Identifier: GO:0001522
Synonyms: pseudouridylation
Parent terms: is a RNA modification
Child terms with annotated genes: rRNA pseudouridine synthesis (8); tRNA pseudouridine synthesis (4); snRNA pseudouridine synthesis (3); mRNA pseudouridine synthesis (6)
Aspect: biological process
Evidence codes: IBA biological aspect of ancestor; IEA electronic annotation

Genes annotated directly (2):
- pus7 (pseudouridine synthase 7): acts upstream of or within, IEA | involved in, IBA
- pus7l (pseudouridine synthase 7 like): acts upstream of or within, IEA | involved in, IBA

Genes annotated directly: acts upstream of or within, IEA (14):
rpusd1 rpusd2 rpusd4 pusl1 dkc1 trub1 rpusd3 nop10 pus3 pus1 gar1 LOC100490752 trub2 naf1

Further genes annotated to more specific terms (2):
nhp2, tsr3
